Organism: Homo sapiens
Source: miEAA, miRPathDB GO Biological process mature

microRNAs (2):
hsa-miR-1-3p, hsa-miR-196b-5p

microRNA set: negative regulation of cation channel activity
